Organism: Caenorhabditis elegans
Source: WormEnrichr library Anatomic Associations WormBase 2018
Set type: genes associated with an anatomical structure

Genes (42):
aakb-1, aakg-5, apl-1, C14A4.12, cdf-1, cgt-1, cgt-3, dlc-1, dyn-1, elt-3, F55G1.6, fkh-9, fut-1, H10E21.1, hlh-30, hsp-43, inx-11, inx-17, inx-20, inx-6, ipla-1, ipla-7, lec-8, mom-2, mrp-1,
nhr-153, nhr-154, nhr-207, nhr-208, nhr-67, nhx-8, nud-2, num-1, pcs-1, pdf-1, pdf-2, pha-4, R09A8.5, R12C12.6, tlp-1, tmem-184, wrt-5

Gene set: rectal valve cell(WBbt:0005797)
